regulation of cAMP-dependent protein kinase activity
Homo sapiens, miEAA, miRPathDB GO Biological process mature

microRNAs (4):
- hsa-miR-155-5p
- hsa-miR-199a-5p
- hsa-miR-199b-5p
- hsa-miR-96-5p
